Gene list: MP_DILATED_BRAIN_VENTRICLE
Species: Mus musculus
Database: MSigDB 2026.2.Mm, Mammalian Phenotype Ontology
Description: the luminal space of one or more of the four communicating cavities within the brain that are continuous with the central canal of the spinal cord is increased in volume or area, usually with an increase in contained fluid
Exact source: MP:0012676

Members (96):
Acvrl1, Ak8, Arhgap5, Asah1, Atat1, Atxn1, Bbs1, Bex3, Ccdc39, Ccdc85c, Cdk5r1, Celsr2, Cep55, Cetn2, Cfap206, Cfap43, Cfap54, Chd7, Cilk1, Clip2, Col18a1, Cwh43, Dag1, Dhcr7, Dlg5,
Dnaaf3, Dnai1, Dpcd, Dscam, E2f5, Eml1, Emx2, Fkrp, Foxc1, Foxj1, Fuz, Fzd3, Gdf7, Gmnc, Hsf1, Hsf2, Htt, Hydin, Jam3, Kif6, L1cam, Lbr, Llgl1, Lrrc56, Mapk8ip3,
Marcks, Mboat7, Mcidas, Mdm4, Msi1, Msx1, Mycbp2, Myh10, Myo9a, Naa10, Napa, Ncald, Ncoa6, Ncor1, Nek1, Nfia, Nfix, Nme7, Nosip, Opa1, Ophn1, Pfdn5, Pik3r2, Pkd1, Pomgnt1,
Ppard, Psen1, Rb1, Rnd3, Rpgrip1l, Slc1a4, Slx4, Smarcb1, Spag6l, Spef2, Sptan1, Ssr2, Stra6, Tal2, Tmem67, Trp53bp2, Trp73, Ulk4, Zfp423, Zic5, Zmynd10
